Gene set: PMC8021683 F1
Species: Homo sapiens
Database: Enrichr library PFOCR Pathways 2023
Study: PMC8021683
Set type: genes read from a pathway figure of a published paper
Resource: https://pfocr.wikipathways.org/

Genes (11):
APC, CDKN1C, ERBB2, ERBB4, GSK3B, LATS2, MST1, NRG1, PDK1, TF, TRF
